GO term: negative regulation of steroid biosynthetic process
Species: Sus scrofa
Database: Gene Ontology annotations
Description: Any process that decreases the frequency, rate or extent of the chemical reactions and pathways resulting in the formation of steroids, compounds with a 1,2,cyclopentanoperhydrophenanthrene nucleus.
Identifier: GO:0010894
Parent terms: is a negative regulation of steroid metabolic process; is a regulation of steroid biosynthetic process; is a negative regulation of lipid biosynthetic process
Regulates: negatively regulates steroid biosynthetic process
Child terms with annotated genes: negative regulation of vitamin D biosynthetic process (3); negative regulation of bile acid biosynthetic process (2); negative regulation of steroid hormone biosynthetic process (2); negative regulation of sterol biosynthetic process (5); negative regulation of estrogen biosynthetic process (1); negative regulation of progesterone biosynthetic process (1); negative regulation of testosterone biosynthetic process (2)
Aspect: biological process
Evidence codes: IEA electronic annotation; ISS sequence or structural similarity

Genes annotated directly (2):
- BMP2 (bone morphogenetic protein 2): involved in, IEA
- NR0B1 (nuclear receptor subfamily 0 group B member 1): acts upstream of, ISS

Further genes annotated to more specific terms (14):
F1RTW1 NFKB1 FGF19 CHLSN PRL SNAI2 SNAI1 APOE FANCD2OS ERLIN2 INSIG1 GGCX PROX1 MARCHF6
